Transcription factor: HOXA7 (homeobox A7)
Species: Homo sapiens
Database: ChEA3, ARCHS4 co-expression library
Content: the 300 genes whose expression follows the factor's most closely across public RNA-seq samples

Co-expressed genes (300):
HOXA10, HOXA9, FAM30B, FAM30C, SPINK2, PRSS57, CD34, HHEX, HOXA5, IGHJ1P, HOXA6, KPNA7, IGLL1, HOXA3, TUBBP5, ZAR1L, IGHJ2P, HOXA4, TUBB7P, ZFP36L2, EGFL7, BOD1, IGHJ1, NKX2-3, MACROH2A1,
MRPL16, SLC39A3, ARL6IP4, CAT, ACCSL, WEE2, NLRP13, TUBB8P7, ERG, ACTL8, MPL, BCL2L10, ZNF840P, HNRNPA1P8, ECH1, NLRP4, INKA1, EBLN1, TUBB8B, OOEP, DNMT1, GDF9, ZP4, CYTL1, MRPS34,
LRRC75A, TUBB8P4, SVOPL, TRIM77, FLT3, H1-8, IGHEP1, TRAPPC6A, NAPRT, IDH2, NLRP9, CFAP58, MSRB3, HOXB7, HOXB8, TUBB8P10, MKRN6P, HOXC4, OOSP2, C1QBP, TSPAN32, RPS15, SCAND1, TUBB8P9, NCAPD2P1,
CRYGD, LSM7, EIF4A3P1, OR8G5, TUBB8, DNPH1, UHRF1, NAA38, HOXA11, STAG3L3, HOXB3, NPR3, COMT, KHDC3L, HOXB6, NFE2, GEMIN5, CHCHD2, IMP3, GATA2, PCP4L1, CALHM6, SH2D4A, BTG4, MRPL11,
SPNS3, ABCC6P1, NHP2, HOXB2, RNF220, CBFA2T3, C1QTNF4, FLYWCH2, SNRPB, MOS, RBM42, IFRD2, PPP1CA, NDUFAF3, WDR18, TPRXL, NLRP11, MCRIP2P1, DPPA3, PABPN1L, TRIM77BP, TACC3, SLX1A, MRPL57, ZP2,
MZT2B, RNPS1, DIPK1B, ANGPT1, GNA15, LAGE3, AVP, HENMT1, PADI6, RPL29, DPPA3P2, COX5A, IZUMO1R, RARRES2P2, SMIM24, POLD2, PFN1, FIGLA, MRPL12, PRELID1, FAM220A, NDUFV1, MACROD1, P2RX1, POLDIP2,
AURKAIP1, TRBVB, STOML2, RPS2, CCDC42, MDH2, SERPINB1, DEPTOR, HOXC10, NUDC, RPL18A, CD164, RPS5, HOXC9, PXMP2, AK2, SCCPDH, SCRN2, HSF2BP, RUVBL2, CCS, EXOSC5, DUT, TTC24, NPW,
COMMD7, TALDO1, RPL18, MRPL37, HOXC6, MIF, NUDT8, RPL15, DPPA5, PRR15, MPG, SF3B5, PPP1R35, ZP3, ADAD1, MYB, PARL, REC114, TIMM13, FPGS, UBE2I, GAMT, TUBB8P6, LBX1, ATP5MC1,
TAAR3P, DUS3L, UNG, EIF4EBP1, VAMP5, SKOR1, RARRES2P1, SSU72L3, GPR146, MRPS26, LMAN2, VAMP8, SLC25A6, NDUFB10, TCL1A, CYC1, RPS6, SRSF9, THOC6, PSMA7, MAPKAPK3, AGPAT2, MRPL38, RANBP1, RALY,
TMEM160, ETFA, HOXB5, CDK2AP2, MGST2, APEX1, TMEM147, TUSC1, ZC2HC1B, FAM117A, ARHGDIB, HSD17B10, COQ8A, MRPL23, ZNF837, FARSA, ME3, GADD45GIP1, CDCA7L, HOXD3, TGFBRAP1, LSM4, SLC25A11, YIF1A, STING1,
PHB1, EMID1, RPL35P2, PKD1L3, ATP8B4, PSMG1, PRPF31, ADGRG6, FKBP1A, CD74, NUDT1, MAGEB2, THOC3, DND1P1, MRPS2, YBX3, GCAT, PCNA, NAA80, NT5C, RNASEH2C, HSPBP1, ZBED3, HPF1, LSM2,
HINT2, CPXM1, SMARCB1, NSMCE4A, PMF1, GRWD1, CXXC5, DDX28, MSRA, TUBB8P11, ADRM1, MAF1, RNF126, L3HYPDH, ACADS, LYL1, CHST13, SERPINB6, RPUSD3, PKN3, WRNIP1, LMO2, HINT1, NDUFS8, HHLA2
